COMPARTMENTS Curated 2025
Organism: Homo sapiens
Source: Enrichr
Each entry lists proteins located in a subcellular compartment.

## TUBULAR ENDOSOME
Genes: SNX5, ANKRD27, VPS35, VPS26A, SNX6

## U2AF COMPLEX
Genes: ZRSR2, U2AF2, U2AF1, SF1, U2AF1L4

## U6 SNRNP
Genes: LSM8, DDX39B, LSM7, LSM2, LSM6, LSM5, LSM4, LSM3

## U7 SNRNP
Genes: LSM11, LSM10, SNRPD3, SNRPF, SNRPG, SNRPE, SNRPB

## UBIQUINONE BIOSYNTHESIS COMPLEX
Genes: COQ5, COQ4, COQ3, COQ9, COQ7, COQ6

## UBIQUITIN CONJUGATING ENZYME COMPLEX
Genes: UBE2A, UBE2V1, STUB1, UBE2B, UBE2V2, RNF40, RNF20, UBE2N

## UDP-N-ACETYLGLUCOSAMINE TRANSFERASE COMPLEX
Genes: EXT2, ALG14, ALG13, UGT3A2, UGT3A1

## UNCONVENTIONAL MYOSIN COMPLEX
Genes: MYO1E, MYL6, MYO1F, MYO6, MYO18B, DYNLL2, MYO9A, MYL6B

## UNIPLEX COMPLEX
Genes: SMDT1, MCUB, MICU3, MICU2, MICU1, MCU

## VACUOLAR PROTON-TRANSPORTING V-TYPE ATPASE, V0 DOMAIN
Genes: ATP6V0C, ATP6V0B, ATP6V0D1, ATP6V0E2, ATP6AP2, RNASEK, ATP6V0A1

## VCP-NPL4-UFD1 AAA ATPASE COMPLEX
Genes: NPLOC4, RNF125, UBXN1, VCP, FAF1, FAF2, UFD1, UBXN7

## WEIBEL-PALADE BODY
Genes: UNC13D, VWF, ECE1, CRACR2A, APOLD1

## ZONULA ADHERENS
Genes: KIFC3, JUP, SORBS1, PLEKHA7, CAMSAP3, NECTIN2, VCL

## ZYMOGEN GRANULE
Genes: TMED10, DMBT1, GP2, VAMP2, SLC30A2, TMED2, CUZD1

## ZYMOGEN GRANULE MEMBRANE
Genes: TMED10, DMBT1, GP2, VAMP2, SLC30A2, TMED2, CUZD1

